Hemoglobin M disease
Homo sapiens, Orphanet rare diseases and associated genes

A rare hemoglobinopathy characterized by the presence of hemoglobin variants with structural abnormalities in the globin portion of the molecule which lead to auto-oxidation of heme iron, resulting in methemoglobinemia. Patients present with cyanosis for which no treatment is necessary. Mode of inheritance is autosomal dominant.

Identifier: ORPHA:330041
Parent terms: is a Rare genetic hematologic disease; is a Methemoglobinemia-related cyanosis

Associated genes (3):
- HBB (hemoglobin subunit beta): disease-causing germline mutation(s), PMID:8416301
- HBA2 (hemoglobin subunit alpha 2): disease-causing germline mutation(s), PMID:8416301 PMID:25031065
- HBA1 (hemoglobin subunit alpha 1): disease-causing germline mutation(s), PMID:8416301 PMID:3026948
